Set: Christianson syndrome ORPHA:85278
Species: Homo sapiens
Database: Enrichr library Orphanet Augmented 2021
Set type: genes associated with a disease
Resource: http://www.orphadata.org/

Genes (101):
RANBP6, MCF2, ZBTB41, MSANTD4, APC, FBXW11, KCNIP4, ZBTB33, FBXO30, HSPA13, TRIM23, ATP6V1A, ATP6V1H, INPP5F, ANKRD13C, ARPP19, SERINC1, SLC25A12, WDR47, BLTP3B, ZNF25, MMGT1, PREPL, GNPDA2, SLC39A10,
CLASP2, MTMR9, PAFAH1B1, NSF, PDP1, ZFR, CHM, TMOD2, LANCL1, G3BP2, SGTB, MTMR6, B3GAT2, DPYSL2, NKRF, SAMTOR, ZDHHC17, FSD1L, NAPB, TRAPPC13, RAB11FIP2, AKAP11, PJA2, AP5M1, DOCK3,
ZYG11B, EXOC5, MTMR7, PAQR3, UBR3, BBS7, SLC9A6, LMBRD2, B3GLCT, CDK17, TTBK2, BTBD8, SCAMP1, SEPTIN7, CDS2, GLS, CCSAP, WDR7, KLHL2, RAP2A, SACS, VPS50, MYO5A, ARL6, SLC25A46,
FEM1B, DPP8, LRRC7, LNPK, NKIRAS1, AASDHPPT, TMX3, HS2ST1, DNAJC27, ATAD1, SYNJ1, MAP3K7, FAM199X, ATP2B1, SMIM13, SPAST, CDC50A, ZFP1, PPP3CB, RAP1GDS1, CEP170, RLIM, KIDINS220, KCNAB1, SAMD8,
BTBD10
